Structure: oxygen sensory neuron
Species: Caenorhabditis elegans
Database: WormBase anatomy annotations
Description: Neuron that senses and responds to oxygen.
Identifier: WBbt:0008432
Parent terms: is a sensory neuron
Child terms with annotated genes: AQR (593); PQR (618); BAG (1084); URX (505)
Further genes annotated only to more specific terms: 1521

Genes expressed here (1):
- sad-1 (Serine/threonine kinase SAD-1): WBPaper00045350
